Organism: Homo sapiens
Source: Harmonizome
Biomolecular interactions between metabolites and proteins curated from experimental studies

CYP39A1, CYP46A1 (24S-Hydroxycholesterol)
ALDH7A1, CHDH (Betaine aldehyde; A quaternary ammonium ion that is nitrogen substituted by three methyl groups and a 2-oxoethyl group. It is an intermediate in the metabolism of amino acids like glycine, serine and threonine. (Chemical Entities of Biological Interest Ontology, CHEBI_15710))
CYP39A1, HSD3B7 ((24S)-Cholest-5-ene-3beta,7alpha,24-triol)
GNE, NPL, RENBP (N-Acetyl-mannosamine)
GMPS, HPRT1, ITPA, NT5C1B-RDH14 (XMP)
ITPA (Xanthosine 5-triphosphate)
CARNS1, CNDP1, CNDP2 (Carnosine)
AOC3, MAOA, MAOB (Aminoacetone; A propanone consisting of acetone having an amino group at the 1-position. (Chemical Entities of Biological Interest Ontology, CHEBI_17906))
B4GALT1, B4GALT2, GLB1, LALBA, LCT (Lactose)
BTD, HLCS (Biotin; An organic heterobicyclic compound that consists of 2-oxohexahydro-1H-thieno[3,4-d]imidazole having a valeric acid substituent attached to the tetrahydrothiophene ring. The parent of the class of biotins. (Chemical Entities of Biological Interest Ontology, CHEBI_15956))
ALOX15 (13S-HpODE)
AGMAT, AZIN2 (Agmatine; A primary amino compound that has formula C5H14N4. (Chemical Entities of Biological Interest Ontology, CHEBI_17431))
EPHX2 (Ethylene glycol)
BLVRA, BLVRB, HMOX1, HMOX2 (Biliverdin; A linear tetrapyrrole produced in the reticuloendothelial system by the first step of heme degradation, catalysed by heme oxygenase. (Chemical Entities of Biological Interest Ontology, CHEBI_17033))
ALDH3A1, COMT (Vanillylmandelic acid; An aromatic ether that is the 3-O-methyl ether of 3,4-dihydroxymandelic acid. (Chemical Entities of Biological Interest Ontology, CHEBI_20106))
AOC1 (1-Pyrroline-4-hydroxy-2-carboxylate)
CBR1, SPR (Sepiapterin; A pterin that has formula C9H11N5O3. (Chemical Entities of Biological Interest Ontology, CHEBI_16095))
NQO1, VKORC1 (Phylloquinone; A member of the class of phylloquinones that consists of 1,4-naphthoquinone having methyl and phytyl groups at positions 2 and 3 respectively. The parent of the class of phylloquinones. (Chemical Entities of Biological Interest Ontology, CHEBI_18067))
DCK, DGUOK, NT5C1B-RDH14, PNP (Deoxyguanosine)
GLA (Raffinose; A trisaccharide composed of alpha-D-galactopyranose, alpha-D-glucopyranose and beta-D-fructofuranose joined in sequence by 1->6 and 1<->2 glycosidic linkages, respectively. (Chemical Entities of Biological Interest Ontology, CHEBI_16634))
GBA3 (Cellobiose; A glycosylglucose that is disaccharide containing two glucose units linked via a beta(1->4) bond. (Chemical Entities of Biological Interest Ontology, CHEBI_17057))
DHCR24, GLB1, SC5D (Lathosterol)
THPO (Thyroxine; An iodothyronine compound having iodo substituents at the 3-, 3'-, 5- and 5'-positions. (Chemical Entities of Biological Interest Ontology, CHEBI_30660))
AKR1C4 (3alpha,11beta,21-Trihydroxy-20-oxo-5beta-pregnan-18-al)
CTH, KYAT1, KYAT3 (Cystine)
DCK, DGUOK, GUK1, NT5C1B-RDH14 (dGMP)
ALDH1B1, ALDH2, ALDH3A2, ALDH7A1, ALDH9A1, AOC1 (Imidazole-4-acetaldehyde; An imidazolylacetaldehyde that has formula C5H6N2O. (Chemical Entities of Biological Interest Ontology, CHEBI_27398))
ADSL, ASS1 (Argininosuccinic acid)
FASN (Myristic acid; A straight-chain, fourteen-carbon, long-chain saturated fatty acid mostly found in milk fat. (Chemical Entities of Biological Interest Ontology, CHEBI_28875))
STS, SULT2B1 (Dehydroepiandrosterone sulfate; A steroid sulfate that is the 3-sulfate of dehydroepiandrosterone. (Chemical Entities of Biological Interest Ontology, CHEBI_16814))

Collection: MW Enzyme Metabolite Associations
